GO term: egg activation
Species: Macaca mulatta
Database: Gene Ontology annotations
Description: The process in which the egg becomes metabolically active, initiates protein and DNA synthesis and undergoes structural changes to its cortex and/or cytoplasm.
Identifier: GO:0007343
Parent terms: is a cell activation; part of single fertilization
Child terms with annotated genes: activation of meiosis involved in egg activation (2); prevention of polyspermy (5); positive regulation of cytosolic calcium ion concentration involved in egg activation (1)
Aspect: biological process
Evidence codes: IEA electronic annotation

Genes annotated directly (1):
- PLCZ1 (phospholipase C zeta 1): involved in, IEA

Further genes annotated to more specific terms (7):
- ASTL (astacin like metalloendopeptidase)
- MYH9 (myosin heavy chain 9)
- NPR2 (natriuretic peptide receptor 2)
- PLCB1 (phospholipase C beta 1)
- ZP1 (zona pellucida glycoprotein 1)
- ZP2 (zona pellucida glycoprotein 2)
- ZP4 (zona pellucida glycoprotein 4)
